Organism: Bos taurus
Source: Gene Ontology annotations
Aspect: biological process
Evidence codes: IBA biological aspect of ancestor

Genes annotated directly (1):
- ASRGL1 (asparaginase and isoaspartyl peptidase 1): involved in, IBA

GO term: L-asparagine catabolic process
The chemical reactions and pathways resulting in the breakdown of L-asparagine.
Identifier: GO:0006530
Synonyms: asparagine breakdown; asparagine catabolism; asparagine degradation
Parent terms: is a amino acid catabolic process; is a proteinogenic amino acid catabolic process
